Organism: Homo sapiens
Source: Probes & Drugs

Targets (11):
- ALDH1A1 (aldehyde dehydrogenase 1 family member A1): biochemical pActivity 4.85
- ALOX12 (arachidonate 12-lipoxygenase, 12S type): biochemical pActivity 4.45
- ALOX15 (arachidonate 15-lipoxygenase): biochemical pActivity 5.1
- AMPC: biochemical pActivity 5.0
- FBXO3 (F-box protein 3): biochemical pActivity 5.75
- FFP: biochemical pActivity 4.7
- HSD17B10 (hydroxysteroid 17-beta dehydrogenase 10): biochemical pActivity 5.6
- KDM4E (lysine demethylase 4E): biochemical pActivity 4.55
- MAPT (microtubule associated protein tau): biochemical pActivity 4.72
- RORC (RAR related orphan receptor C): biochemical pActivity 4.45
- TGR: biochemical pActivity 5.75

Compound: PD231406
